Neuroactive ligand-receptor interaction
Caenorhabditis elegans, WormEnrichr library KEGG 2019

Set type: genes taking part in a curated pathway

Genes (31):
- ckr-1 (G-protein coupled receptors family 1 profile domain-containing protein)
- ckr-2 (G-protein coupled receptors family 1 profile domain-containing protein)
- dop-1 (Dopamine receptor 1)
- dop-2 (Dopamine receptor 2)
- dop-3 (Dopamine receptor 3)
- dop-4 (Dopamine receptor 4)
- gab-1 (Gamma-aminobutyric acid receptor subunit beta)
- gar-1 (G-protein coupled receptors family 1 profile domain-containing protein;putative muscarinic acetylcholine receptor gar-1)
- gar-2 (G-protein coupled receptors family 1 profile domain-containing protein;Muscarinic acetylcholine receptor gar-2)
- gar-3 (Muscarinic acetylcholine receptor gar-3)
- gbb-1 (G-protein coupled receptors family 3 profile domain-containing protein;Gamma-aminobutyric acid type B receptor subunit 1)
- gbb-2 (Gamma-aminobutyric acid type B receptor subunit 2)
- gnrr-1 (G-protein coupled receptors family 1 profile domain-containing protein)
- lgc-36 (Ligand-Gated ion Channel)
- lgc-37 (Ligand-Gated ion Channel)
- lgc-38 (Gamma-aminobutyric acid receptor subunit beta)
- mgl-1 (G-protein coupled receptors family 3 profile domain-containing protein;putative metabotropic glutamate receptor mgl-1)
- mgl-2 (G-protein coupled receptors family 3 profile domain-containing protein)
- mgl-3 (G-protein coupled receptors family 3 profile domain-containing protein)
- nmr-1 (LITAF domain-containing protein)
- nmr-2 (Ionotropic glutamate receptor C-terminal domain-containing protein;PBPe domain-containing protein)
- nmur-2 (Neuromedin U receptor homolog nmur-2)
- par-3 (PDZ domain-containing protein;Partitioning defective protein 3)
- seb-3 (G_PROTEIN_RECEP_F2_4 domain-containing protein)
- ser-1 (G-protein coupled receptors family 1 profile domain-containing protein)
- ser-4 (G-protein coupled receptors family 1 profile domain-containing protein)
- ser-7 (G-protein coupled receptors family 1 profile domain-containing protein)
- tkr-2 (G-protein coupled receptors family 1 profile domain-containing protein)
- trhr-1 (Thyrotropin-releasing hormone receptor)
- tspo-1 (TspO/MBR family protein)
- unc-49 (Gamma-aminobutyric acid receptor subunit beta;Neur_chan_memb domain-containing protein;Neurotransmitter-gated ion-channel ligand-binding domain-containing protein;Neurotransmitter-gated ion-channel transmembrane domain-containing protein;uncharacterized protein)
